# xenobiotic transmembrane transporter activity

Organism: Danio rerio
Source: Gene Ontology annotations
Aspect: molecular function
Evidence codes: IBA biological aspect of ancestor; IEA electronic annotation; ISS sequence or structural similarity

Enables the directed movement of a xenobiotic from one side of a membrane to the other. A xenobiotic is a compound foreign to the organism exposed to it. It may be synthesized by another organism (like ampicilin) or it can be a synthetic chemical.

Genes annotated directly (5):
- slc37a3 (solute carrier family 37 member 3): enables, IBA; IEA
- slc47a5 (solute carrier family 47 member 5): enables, IEA
- slc47a1 (solute carrier family 47 member 1): enables, IEA
- slc47a2.2 (solute carrier family 47 member 2, tandem duplicate 2): enables, IEA
- slc47a2.1 (solute carrier family 47 member 2, tandem duplicate 1): enables, IEA; ISS

Further genes annotated to more specific terms (7):
- slc46a1 (solute carrier family 46 member 1)
- abcc4 (ATP binding cassette subfamily C member 4 (PEL blood group))
- wu:fb13g09 (wu:fb13g09)
- abcc1 (ATP binding cassette subfamily C member 1 (ABCC1 blood group))
- abcc3 (ATP-binding cassette, sub-family C (CFTR/MRP), member 3)
- abcc12 (ATP binding cassette subfamily C member 12)
- abcc10 (ATP binding cassette subfamily C member 10)

Identifier: GO:0042910
Parent terms: is a transmembrane transporter activity
Child terms with annotated genes: ABC-type xenobiotic transporter activity (6); methotrexate transmembrane transporter activity (1)
